# positive regulation of mitochondrial calcium ion concentration

Organism: Xenopus tropicalis
Source: Gene Ontology annotations
Aspect: biological process
Evidence codes: IBA biological aspect of ancestor; ISS sequence or structural similarity

Any process that increases the concentration of calcium ions in mitochondria.

Genes annotated directly (4):
- tgm2 (transglutaminase 2): involved in, IBA
- mcur1 (mitochondrial calcium uniporter regulator 1): acts upstream of or within, ISS
- micu1 (mitochondrial calcium uptake 1): acts upstream of or within, ISS
- mcu (mitochondrial calcium uniporter): acts upstream of or within, ISS

Identifier: GO:0051561
Synonyms: elevation of calcium ion concentration in mitochondria; elevation of calcium ion concentration in mitochondrion; elevation of mitochondrial calcium ion concentration; mitochondrial calcium ion concentration elevation
Parent terms: is a mitochondrial calcium ion homeostasis
